Ras GTPase binding
Homo sapiens, miEAA, miRPathDB GO Molecular function mature

microRNAs (12):
- hsa-miR-1-3p
- hsa-miR-135a-5p
- hsa-miR-155-5p
- hsa-miR-191-5p
- hsa-miR-193b-3p
- hsa-miR-19a-3p
- hsa-miR-19b-3p
- hsa-miR-203a-3p
- hsa-miR-203a-5p
- hsa-miR-4278
- hsa-miR-6765-5p
- hsa-miR-6824-5p
